Disease: Treacher Collins syndrome 3
Species: Homo sapiens
Database: GenCC gene-disease validity submissions
Identifier: MONDO:0009558

Genes (1):
- POLR1C (RNA polymerase I and III subunit C): moderate (autosomal recessive, Ambry Genetics); moderate (autosomal recessive, ClinGen) PMID:21131976 PMID:29567474; strong (autosomal recessive, Labcorp Genetics (formerly Invitae)) PMID:251406 PMID:251484; strong (autosomal recessive, PanelApp Australia) PMID:21131976 PMID:26151409
